# residue

Organism: Homo sapiens
Source: Harmonizome dataset GeneRIF Biological Term Annotations
Set type: biological term
Association: gene-biological term associations from literature-supported statements describing functions of genes
Measurement: association by literature curation

Genes (713):
SRP72, PRNP, CD320, PKM, GABRB1, ZBTB7A, KCND3, FGFR1, F2RL1, NTRK1, ATXN1, SLC29A3, GSTP1, RHEB, TLR2, BMPR2, SLC30A8, ANTXR2, KCNH5, KCNQ3, CD3G, UHRF1, SLURP1, HMGCL, BTK,
XIAP, DSPP, IL20RB, CXCR4, SLC13A1, NPHS1, HIC1, RGS4, RHOU, HLA-B, NPM1, CXCL8, MYH7, PRKCD, SCTR, CLU, RAD51, UGT2B7, ABL1, INSIG2, CD38, AP2M1, RNPEP, HLTF, LAMC3,
PPARG, NR1I2, MC3R, SREBF1, MTOR, LDLR, DSG1, HFE, P2RX7, ABCC8, PITX2, SLC46A1, HSD17B2, CDKN1A, SELPLG, DLC1, TUBB1, FOXD4, A2M, PRKDC, NGB, KLF5, KCNJ6, ERBB3, JAK2,
ALB, ANK2, CD14, MMP14, STAT3, TGFBI, SERPINA1, TFRC, HBB, EIF4G1, KRT8, TNFRSF1A, VIPR1, TP63, SLC1A1, CSNK2A1, GPR108, GMFG, FOXP2, PARP2, ESR2, LGALS3, COQ9, LCK, GPHN,
FYN, IKBKB, IL7, DLG1, EIF3B, MPO, OGFOD1, IKBKG, CASR, FGG, MAPK14, RASGEF1A, RAP2A, ACADM, CFB, SNRPE, UBE2A, GRK5, TNF, NSF, UBA2, CDC42, CD300C, SFTPD, WIPF1,
ATP2B4, F2, WFIKKN1, NCOR1, UBE2I, IGF1, PTTG1IP, MPST, SUMO1, FCGR1A, APEX1, KCNJ4, FEZ1, BCKDHB, MAPK9, NTSR2, GSK3B, CRYGD, TUBB2B, AR, LGALS7, APOA5, KCNMA1, KCNJ3, HLA-A,
PPP2CA, TOR1A, PRDX4, SEC31A, NCOA3, EYS, CRYAB, CEBPA, RELA, CHN2, GABRA1, TSPY1, CD4, ADORA2A, CSK, HOXA13, USP25, TAP1, CACNA1C, HMGB1, CXCR2, OAZ1, NR0B2, LHX3, SI,
AVP, PTCH1, TRIP6, IRF8, GLRB, ATAT1, SNAI1, HDAC6, PDPK1, HSP90AA1, ACP1, CYP21A2, NR1I3, OSBPL9, THPO, EGFR, SLC28A1, SLC40A1, MAPT, ADAM17, GABRB2, NR5A1, GJB2, AMBP, SLC2A7,
HAVCR2, TNFSF10, CLTC, SLC25A15, CTNNB1, MGMT, TSHR, NSD2, ME3, SLC6A1, SMS, KNG1, CDCA8, ZIC3, NR4A1, CYP2C19, KAT2A, MAVS, PREP, CCND1, GRIN1, NGFR, PLA2G2A, STT3B, DICER1,
ERBB2, CYP2C8, DYRK1A, SCN5A, SCN1A, ATP5F1A, PAK4, KCNA1, DCD, SPACA3, HTR3A, SERPINB2, ABCB6, SRC, PTEN, SFTPA1, SOD3, SLC6A2, FBN1, CYP2C9, SQSTM1, TRPV1, SLC7A11, PTPN23, NLRP3,
PLN, KRT17, CYGB, POMGNT1, POLM, SERPINF2, THBD, BMP1, TDP1, ITGA4, CD209, PRSS1, LGALS1, HDAC2, FGFR2, PXYLP1, ACAT1, GPR107, IFNA2, CSNK1D, AVPR1A, F7, CTBP1, STAT1, RASSF5,
BAK1, MPPED2, TLR4, LAMC2, ING1, UBE2B, ARL6, CACNA1A, PTH, TPP1, MLXIPL, SIRT2, RACK1, FGF23, ARRB2, SLC25A2, PIAS1, KCNK5, CGA, SCNN1B, LSP1, RIGI, EIF2AK2, PDK1, DLX3,
FANCE, GJB1, SMO, TEK, POLL, GABARAPL1, SERPINA10, DMTN, DYNLT1, RPL13A, CEBPB, APOBEC3H, NOG, ATG4A, UGDH, SCOC, SRA1, DAPK3, KCNK18, SCN9A, SAV1, KCNJ12, IAPP, SAMHD1, SLC5A5,
NIPA1, FXN, CSTA, CYP27B1, APP, SYK, HTT, CDKN2A, IL15, F9, GCK, TRPA1, CRYBB2, CDH5, PLEC, VCP, CLIC1, NME1, KRT83, PTPN7, YWHAB, SCT, TACSTD2, FLT3, PLEK,
BCHE, EPAS1, FMO3, CFH, CHRNA7, PCNA, SDSL, GDF9, IL33, ABAT, MEF2C, SETD7, SLC4A1, IL1B, TAP2, CREM, STK11, ALPL, CD6, UGGT1, ACVR1, GP1BA, ASGR1, PXN, PRKCG,
TTR, MKNK1, FCN3, TRPM2, FLNB, RAP1A, AOC1, FBXW7, KAT8, ADRB1, JAK3, HAMP, GMNN, STAT5A, GFAP, FHOD1, PNPO, TP53, FAS, NUCB1, SLC24A2, H3C14, PRDX2, TPH1, H2BC21,
LPIN1, PSRC1, BRAF, C5AR1, BIRC5, KIR2DS5, SERPINC1, ABCC1, TYRP1, BAD, FCN2, TIMP1, ELANE, NEU3, CPM, LGALS9, APOA1, CALCR, AKT1, NDUFAF4, CAV1, IFNG, LGI1, CHRM1, HSF1,
UNC13B, LYZ, IL20, RAB11A, PAXIP1, COL6A3, SLC9A1, PLG, H1-4, PAPOLG, MIP, SLC24A5, RAMP1, MMP2, BCL6, CFAP91, PIK3CA, PITPNM1, BMP6, AURKA, DIO3, EEF1B2P2, LCP2, ACE2, NPSR1,
CBL, CPT1B, HOGA1, PINK1, CYP2E1, RB1, INSRR, RIPK1, DOK2, GFM1, SLC16A4, HSPA8, SLC5A1, PTPN14, TRIM50, SOD2, PLD2, LHCGR, CCR5, EIF3J, CA2, PRDX1, CBX5, RAG2, CYB5B,
NCOR2, CDC6, PROCR, OLR1, PKP2, SIRT6, B2M, F13A1, CXCL12, TRPM4, AKR1B1, GALNT10, LGMN, CHST1, TMLHE, GLUD2, CNGA2, ALPP, TPBG, PFKFB3, APOBEC3G, PLAUR, USP1, HTR5A, F3,
PTPN11, PTPRA, MYH9, HDAC1, CTSC, OGG1, TRPV4, SCARB2, KDSR, GAB2, P2RX2, VDR, WDR48, POLK, PTGIR, CYCS, SLC12A6, UGT1A10, NFKB1, HIF1A, CEP63, ABCG1, GALE, F11, NCF1,
SMPD1, PRKN, POLB, SAE1, PARP10, KIT, BIRC7, BCL2, ADRB2, ABCG2, NBR1, SLC6A4, SRXN1, CHUK, CD5, CGB3, PSEN2, HSPB1, CACNA1H, TPMT, ACVRL1, S1PR4, CFTR, STAT5B, CLEC2D,
TLR6, UGT2B4, RAC1, PARP1, CDK6, PYCR1, RPTOR, NEWENTRY, CD1D, EGR1, ATXN3, ACP5, PFKM, AMY1A, ERBIN, KCNK2, PHF6, DEFA1, SUOX, COMT, TRPC3, SLC4A4, FOXM1, GBGT1, GBA1,
GPC3, GGT1, ELN, TP53BP1, SIRT1, TF, SPARC, GJA3, CKAP4, MMUT, KIF5A, IVL, SLC28A3, ADGRE2, MC4R, F10, ASAH2, FANCD2, RET, BCL2L1, SHMT1, LTC4S, GLRA1, DOK6, DNMT1,
MYO7A, CTSG, TNFRSF10A, PSMD10, EIF4A1, SLC6A3, UST, ITSN1, MMP7, NOTCH3, SCLY, OTUD5, IL15RA, INSIG1, PTH2R, SCN4A, DAPK1, PIM2, COTL1, CDK1, NGF, METTL21A, RAB4A, BAZ2A, RYR2,
BRCA1, FGF10, RGS16, IRAK1, PARK7, KCNH2, STK26, GLUD1, KCNA5, POLI, SLC3A2, PRKACA, DYNLL1, SACS, PTPRT, SLC29A1, PROS1, CD40LG, SFTPA2, KCNA4, TLR1, COL1A1, ACP3, ABCB1, SLC2A1,
HEMK1, EP300, RPS13, MOCS3, PRKCA, AHR, APOE, HLA-DRB1, PABPC1, SMOX, IDH2, SLC4A11, CFLAR, HTR2A, TTK, LAMC1, SLC29A2, HS1BP3, TYMS, HLA-DPB1, CCKBR, CHST11, PNKD, ITGB3, EIF2S1,
MBL2, COL4A1, LPIN2, GPR4, TFPI, HNP1, DCK, BECN1, CYYR1, HSPA5, GABRB3, KCNQ1, TPM1, SNCA, HCK, SOD1, SULT1A1, ESR1, TUBB4B, SELL, AKR1B10, CYP2B6, GRB2, GUCY1B1, LAIR1,
CD40, RARA, METAP2, ATM, PTPN22, DLD, PTH1R, RIPK3, LDLRAP1, KCNK17, HPRT1, OXTR, NDUFV1
